Organism: Caenorhabditis elegans
Source: WormEnrichr library Anatomic Associations WormBase 2018
Set type: genes associated with an anatomical structure

Genes (54):
- arrd-4 (Arrestin C-terminal-like domain-containing protein)
- bra-1 (MYND-type domain-containing protein)
- cank-26 (Cilia- and flagella-associated protein 157)
- che-7 (Innexin)
- clhm-1 (Calcium homeostasis modulator protein)
- cng-2 (Cyclic nucleotide-binding domain-containing protein)
- daf-25 (Dauer abnormal formation protein 25)
- dkf-2 (Serine/threonine-protein kinase dkf-2)
- dop-4 (Dopamine receptor 4)
- dyf-11 (TRAF3-interacting protein 1)
- dyf-3 (Clusterin-associated protein 1 homolog)
- eat-4 (Major facilitator superfamily (MFS) profile domain-containing protein;putative vesicular glutamate transporter eat-4)
- ets-5 (ETS domain-containing protein;ETS domain-containing transcription factor ets-5)
- flp-13 (SPSAVPLIRF-amide)
- flp-21 (GLGPRPLRF-amide)
- flp-22 (SPSAKWMRF-amide 3)
- flp-6 (QQDSEVEREMM)
- fut-1 (Alpha-(1,3)-fucosyltransferase fut-1)
- gcy-15 (Receptor-type guanylate cyclase gcy-15)
- gcy-21 (Receptor-type guanylate cyclase gcy-21)
- glb-5 (Globin domain-containing protein)
- hlh-29 (BHLH domain-containing protein)
- ida-1 (Receptor-type tyrosine-protein phosphatase-like ida-1)
- ins-1 (Insulin-like peptide INSL5)
- K07C11.10 (BBSome-interacting protein 1)
- kin-29 (Serine/threonine-protein kinase kin-29)
- kvs-1 (BTB domain-containing protein)
- lin-11 (Protein lin-11)
- mapk-15 (Mitogen-activated protein kinase 15)
- mps-1 (MiRP K channel accessory Subunit)
- ncr-1 (NPC intracellular cholesterol transporter 1 homolog 1)
- ncs-1 (Neuronal calcium sensor 1)
- nhr-67 (Nuclear hormone receptor family member nhr-67)
- nhr-83 (pseudo)
- nphp-1 (Nephrocystin-1-like protein)
- nphp-4 (uncharacterized protein)
- npr-1 (Neuropeptide receptor npr-1)
- npr-15 (Neuropeptide receptor 15)
- npr-5 (G-protein coupled receptors family 1 profile domain-containing protein)
- odr-4 (Odorant response abnormal protein 4)
- odr-8 (Ufm1-specific protease)
- olrn-1 (G_PROTEIN_RECEP_F1_2 domain-containing protein)
- ops-1 (G-protein coupled receptors family 1 profile domain-containing protein)
- osm-3 (Osmotic avoidance abnormal protein 3)
- osm-9 (Ion transport domain-containing protein)
- plc-1 (1-phosphatidylinositol 4,5-bisphosphate phosphodiesterase epsilon-1;Phosphoinositide phospholipase C)
- pnc-1 (nicotinamidase)
- sod-5 (Superoxide dismutase)
- tax-2 (Cyclic nucleotide-binding domain-containing protein)
- tbb-4 (Tubulin beta-4 chain)
- tyra-2 (Tyramine receptor tyra-2)
- ugt-50 (Putative UDP-glucuronosyltransferase ugt-50;UDP-glucuronosyltransferase;glucuronosyltransferase)
- unc-30 (Homeobox domain-containing protein;Homeobox protein unc-30)
- Y55D5A.1 (Mediator complex subunit 8)

Set: ASGR(WBbt:0003891)
